vesicle fusion (GO:0006906)
Caenorhabditis elegans, WormEnrichr library GO Biological Process 2018

Set type: genes annotated to a Gene Ontology biological process

Genes (29):
- syx-2 (Putative syntaxin-2)
- sec-22 (Vesicle-trafficking protein SEC22b)
- snt-7 (C2 domain-containing protein)
- vti-1 (t-SNARE coiled-coil homology domain-containing protein)
- snt-3 (C2 domain-containing protein)
- ric-4 (Synaptosomal-associated protein)
- snt-4 (C2 domain-containing protein)
- unc-64 (Syntaxin-1A homolog)
- Y34B4A.2 (UV radiation resistance-associated gene protein-like)
- snt-6 (C2 domain-containing protein)
- snt-1 (C2 domain-containing protein;Synaptotagmin-1)
- syx-4 (Putative syntaxin-4)
- aex-4 (t-SNARE protein aex-4)
- memb-1 (Golgi SNAP receptor complex member 2 homolog memb-1)
- rab-7 (Ras-related protein Rab-7a)
- snt-2 (Synaptotagmin 2)
- snap-29 (Soluble NSF attachment protein 29)
- snt-5 (C2 domain-containing protein)
- T23G11.7 (HAUS6_N domain-containing protein;Vacuolar protein sorting-associated protein VTA1 homolog)
- syx-7 (t-SNARE coiled-coil homology domain-containing protein)
- memb-2 (Golgi SNAP receptor complex member 2)
- syx-3 (Putative syntaxin-3)
- syx-17 (t-SNARE coiled-coil homology domain-containing protein)
- rab-8 (Ras-related protein Rab-8A)
- syx-16 (t-SNARE coiled-coil homology domain-containing protein)
- rabx-5 (Rab5 GDP/GTP exchange factor)
- gos-28 (Golgi SNAP receptor complex member 1)
- syx-5 (Putative syntaxin-5)
- vamp-8 (V-SNARE coiled-coil homology domain-containing protein)
